# positive regulation of luteinizing hormone secretion

Organism: Macaca mulatta
Source: Gene Ontology annotations
Aspect: biological process
Evidence codes: IBA biological aspect of ancestor

Any process that activates or increases the frequency, rate or extent of the regulated release of luteinizing hormone.

Genes annotated directly (1):
- KISS1 (KiSS-1 metastasis suppressor): involved in, IBA

Identifier: GO:0033686
Synonyms: up regulation of luteinizing hormone secretion; up-regulation of luteinizing hormone secretion; upregulation of luteinizing hormone secretion
Parent terms: is a positive regulation of gonadotropin secretion; is a regulation of luteinizing hormone secretion
Regulates: positively regulates luteinizing hormone secretion
